GSK1379761
Homo sapiens, Probes & Drugs

Targets (4):
- AAK1 (AP2 associated kinase 1): inhibitor; biochemical pActivity 5.95
- DYNC1LI1 (dynein cytoplasmic 1 light intermediate chain 1): inhibitor; biochemical pActivity 5.69
- IRAK3 (interleukin 1 receptor associated kinase 3): inhibitor; biochemical pActivity 6.05
- JAK2 (Janus kinase 2): inhibitor
